Organism: Homo sapiens
Source: Harmonizome dataset DisGeNET Gene-Disease Associations
Set type: disease
Association: gene-disease associations curated from genetic association studies
Measurement: genetic association by data aggregation from genome-wide association and other genetic association studies

Genes (21):
MOG, NEUROD4, CNTNAP2, CUX1, TSPO, S100B, TPX2, TLR4, SND1, CSF2, DPYSL5, PMEL, SART3, OAS3, AQP4, NFKB2, CD93, LAMC2, ASCC2, GAD2, HLA-DPB1

Gene list: Myelitis
Link: https://www.disgenet.org/browser/0/1/0/C0026975
